Organism: Homo sapiens
Source: GenCC gene-disease validity submissions

Genes (1):
- TRPM3 (transient receptor potential cation channel subfamily M member 3): strong (autosomal dominant, Ambry Genetics); strong (autosomal dominant, Labcorp Genetics (formerly Invitae)) PMID:29156220 PMID:31278393; definitive (autosomal dominant, G2P) PMID:31278393 PMID:32439617; strong (autosomal dominant, PanelApp Australia) PMID:25090642 PMID:31278393

Disease: neurodevelopmental disorder with hypotonia, dysmorphic facies, and skeletal anomalies, with or without seizures
Identifier: MONDO:0859365
